Organism: Homo sapiens
Source: ChIP-Atlas target genes
Method: ChIP-seq peaks within 1 kb of the transcription start site, averaged over public experiments; at most 1,000 genes are listed

Genes ranked by mean peak score (15):
MTRNR2L2, RGPD2, RGPD1, MTRNR2L8, MTRNR2L9, PGK1, MTRNR2L10, USP17L5, USP17L30, USP17L29, USP17L28, USP17L27, USP17L26, USP17L25, USP17L24

Factor: DPF1 (double PHD fingers 1)
